Fubp1
Mus musculus, miEAA, miRTarBase mature

microRNAs (7):
mmu-miR-340-5p, mmu-miR-342-3p, mmu-miR-377-3p, mmu-miR-3092-3p, mmu-miR-425-5p, mmu-miR-26a-5p, mmu-miR-3102-5p
